Set: NCIH1435 LUNG
Species: Homo sapiens
Database: Enrichr library Cancer Cell Line Encyclopedia
Set type: genes highly expressed in a cancer cell line relative to other lines
Resource: https://portals.broadinstitute.org/ccle/home

Genes (108):
- AAMDC (adipogenesis associated Mth938 domain containing)
- ABCC6 (ATP binding cassette subfamily C member 6)
- ALG8 (ALG8 alpha-1,3-glucosyltransferase)
- APOBEC1 (apolipoprotein B mRNA editing enzyme catalytic subunit 1)
- AQP11 (aquaporin 11)
- ASCL2 (achaete-scute family bHLH transcription factor 2)
- ATAD3A (ATPase family AAA domain containing 3A)
- ATG16L1 (autophagy related 16 like 1)
- ATP6V0A4 (ATPase H+ transporting V0 subunit a4)
- BCL2L15 (BCL2 like 15)
- BEAN1 (brain expressed associated with NEDD4 1)
- BMP5 (bone morphogenetic protein 5)
- C15orf62 (chromosome 15 open reading frame 62)
- C1orf210 (chromosome 1 open reading frame 210)
- CA13 (carbonic anhydrase 13)
- CAB39L (calcium binding protein 39 like)
- CARD14 (caspase recruitment domain family member 14)
- CASC2 (cancer susceptibility 2)
- CHL1 (cell adhesion molecule L1 like)
- CHL1-AS2 (CHL1 antisense RNA 2)
- CHUK (component of inhibitor of nuclear factor kappa B kinase complex)
- CLNS1A (chloride nucleotide-sensitive channel 1A)
- CLRN3 (clarin 3)
- CREBZF (CREB/ATF bZIP transcription factor)
- CRKL (CRK like proto-oncogene, adaptor protein)
- CRYBG2 (crystallin beta-gamma domain containing 2)
- CSMD3 (CUB and Sushi multiple domains 3)
- CTAGE11P (CTAGE family member 11, pseudogene)
- CYP17A1 (cytochrome P450 family 17 subfamily A member 1)
- DGAT1 (diacylglycerol O-acyltransferase 1)
- DGCR2 (DiGeorge syndrome critical region gene 2)
- DOCK9 (dedicator of cytokinesis 9)
- DRD5 (dopamine receptor D5)
- DUSP18 (dual specificity phosphatase 18)
- EDAR (ectodysplasin A receptor)
- ELF5 (E74 like ETS transcription factor 5)
- ENTREP2 (endosomal transmembrane epsin interactor 2)
- EPS8L1 (EPS8 signaling adaptor L1)
- EPS8L3 (EPS8 signaling adaptor L3)
- GAB2 (GRB2 associated binding protein 2)
- GABRA3 (gamma-aminobutyric acid type A receptor subunit alpha3)
- HDAC4 (histone deacetylase 4)
- HOXB8 (homeobox B8)
- INTS4 (integrator complex subunit 4)
- IYD (iodotyrosine deiodinase)
- KCNQ1 (potassium voltage-gated channel subfamily Q member 1)
- KCNV1 (potassium voltage-gated channel modifier subfamily V member 1)
- KCTD21 (potassium channel tetramerization domain containing 21)
- KLK5 (kallikrein related peptidase 5)
- KLK6 (kallikrein related peptidase 6)
- LDHC (lactate dehydrogenase C)
- LMBRD2 (LMBR1 domain containing 2)
- LOC100128098
- LOC100505839
- LOC100506983
- LOC100506995
- LOC283887
- LOC92659
- LRRC45 (leucine rich repeat containing 45)
- LRRTM1 (leucine rich repeat transmembrane neuronal 1)
- LYRM1 (LYR motif containing 1)
- MAGEA4 (MAGE family member A4)
- MAGEB2 (MAGE family member B2)
- MED15 (mediator complex subunit 15)
- MIA2 (MIA SH3 domain ER export factor 2)
- MROH1 (maestro heat like repeat family member 1)
- MYO1A (myosin IA)
- NARS2 (asparaginyl-tRNA synthetase 2, mitochondrial)
- NDUFC2 (NADH:ubiquinone oxidoreductase subunit C2)
- NKD1 (NKD inhibitor of Wnt signaling pathway 1)
- NOTUM (notum, palmitoleoyl-protein carboxylesterase)
- NTSR1 (neurotensin receptor 1)
- PEX26 (peroxisomal biogenesis factor 26)
- RASL12 (RAS like family 12)
- RHCG (Rh family C glycoprotein)
- ROCK2 (Rho associated coiled-coil containing protein kinase 2)
- RSF1 (remodeling and spacing factor 1)
- SACK1E (scaffolding CK1 anchoring protein E)
- SELENOI (selenoprotein I)
- SFR1 (SWI5 dependent homologous recombination repair protein 1)
- SFTA2 (surfactant associated 2)
- SIRT7 (sirtuin 7)
- SKAP1 (src kinase associated phosphoprotein 1)
- SLC15A1 (solute carrier family 15 member 1)
- SLC2A1 (solute carrier family 2 member 1)
- SLC52A2 (solute carrier family 52 member 2)
- SLK (STE20 like kinase)
- SORBS1 (sorbin and SH3 domain containing 1)
- SP6 (Sp6 transcription factor)
- SULT2B1 (sulfotransferase family 2B member 1)
- TCN2 (transcobalamin 2)
- TEKT2 (tektin 2)
- TLDC2 (TBC/LysM-associated domain containing 2)
- TMEM176A (transmembrane protein 176A)
- TMEM176B (transmembrane protein 176B)
- TMEM267 (transmembrane protein 267)
- TMPRSS11E (transmembrane serine protease 11E)
- TRIM15 (tripartite motif containing 15)
- TSKU (tsukushi, small leucine rich proteoglycan)
- TTPA (alpha tocopherol transfer protein)
- TUBAL3 (tubulin alpha like 3)
- UBA6 (ubiquitin like modifier activating enzyme 6)
- USP35 (ubiquitin specific peptidase 35)
- VIL1 (villin 1)
- VSIG10L (V-set and immunoglobulin domain containing 10 like)
- WBP1L (WW domain binding protein 1 like)
- WDR45B (WD repeat domain 45B)
- WIF1 (Wnt inhibitory factor 1)
